Organism: Xenopus laevis
Source: Gene Ontology annotations
Aspect: biological process
Evidence codes: IDA direct assay

Genes annotated directly (1):
- pex5.S (peroxisomal biogenesis factor 5 S homeolog): acts upstream of or within, IDA PMID:35931083

GO term: protein import into peroxisome matrix, substrate release
The process by which the cargo protein is released into the peroxisomal matrix, following translocation across the membrane.
Identifier: GO:0044721
Parent terms: is a protein-containing complex disassembly; part of protein import into peroxisome matrix
